Organism: Homo sapiens
Source: Harmonizome dataset DGIdb Drug Targets 2026
Set type: drug
Association: protein-drug associations by data aggregation and curation
Measurement: association by data aggregation

Genes (9):
- IGF1R (insulin like growth factor 1 receptor)
- MST1R (macrophage stimulating 1 receptor)
- AKT1 (AKT serine/threonine kinase 1)
- AXL (AXL receptor tyrosine kinase)
- NTRK2 (neurotrophic receptor tyrosine kinase 2)
- AURKB (aurora kinase B)
- NTRK1 (neurotrophic receptor tyrosine kinase 1)
- INSR (insulin receptor)
- MET (MET proto-oncogene, receptor tyrosine kinase)

Gene set: BMS-754807
Link: https://dgidb.org/results?searchType=drug&searchTerms=BMS-754807
